PHENOBARBITAL
Homo sapiens, Probes & Drugs

Targets (16):
- CHRNA4 (cholinergic receptor nicotinic alpha 4 subunit): antagonist
- CHRNA7 (cholinergic receptor nicotinic alpha 7 subunit): antagonist
- GABRA1 (gamma-aminobutyric acid type A receptor subunit alpha1): potentiator
- GRIA2 (glutamate ionotropic receptor AMPA type subunit 2): antagonist
- GRIK2 (glutamate ionotropic receptor kainate type subunit 2): antagonist
- GRIN1 (glutamate ionotropic receptor NMDA type subunit 1): antagonist
- GRIN2A (glutamate ionotropic receptor NMDA type subunit 2A): antagonist
- GRIN2B (glutamate ionotropic receptor NMDA type subunit 2B): antagonist
- GRIN2C (glutamate ionotropic receptor NMDA type subunit 2C): antagonist
- GRIN2D (glutamate ionotropic receptor NMDA type subunit 2D): antagonist
- GRIN3A (glutamate ionotropic receptor NMDA type subunit 3A): antagonist
- GRIN3B (glutamate ionotropic receptor NMDA type subunit 3B): antagonist
- NR1I2 (nuclear receptor subfamily 1 group I member 2): activator, agonist
- SCN1A (sodium voltage-gated channel alpha subunit 1): biochemical pActivity 5.6
- SCN2A (sodium voltage-gated channel alpha subunit 2): biochemical pActivity 5.6
- SCN3A (sodium voltage-gated channel alpha subunit 3): biochemical pActivity 5.6
